TCF7L2 (part 2 of 4)
Homo sapiens, Harmonizome dataset ENCODE Transcription Factor Targets

transcription factor 7-like 2 (T-cell specific, HMG-box). This gene encodes a high mobility group (HMG) box-containing transcription factor that plays a key role in the Wnt signaling pathway. The protein has been implicated in blood glucose homeostasis. Genetic variants of this gene are associated with increased risk of type 2 diabetes. Several transcript variants encoding multiple different isoforms have been found for this gene.[provided by RefSeq, Oct 2010] (NCBI Entrez Gene Database, 6934)

Link: http://www.ncbi.nlm.nih.gov/gene/6934
Set type: transcription factor
Association: target gene-transcription factor associations by binding of transcription factor near transcription start site of gene
Measurement: transcription factor DNA-binding by ChIP-seq

Genes, continued:
EI24, EID1, EID2, EID2B, EID3, EIF1, EIF1AD, EIF1AX, EIF1B, EIF2A, EIF2AK1, EIF2AK3, EIF2AK4, EIF2B1, EIF2B2, EIF2B3, EIF2B4, EIF2B5, EIF2D, EIF2S1, EIF2S2, EIF2S3, EIF3A, EIF3B, EIF3D,
EIF3E, EIF3F, EIF3H, EIF3J, EIF3K, EIF3M, EIF4A1, EIF4A2, EIF4A3, EIF4B, EIF4E, EIF4E2, EIF4EBP1, EIF4EBP2, EIF4EBP3, EIF4ENIF1, EIF4G1, EIF4G2, EIF4G3, EIF4H, EIF5, EIF5A, EIF5A2, EIF5B, EIF6,
EIPR1, ELAC1, ELAC2, ELANE, ELAPOR2, ELAVL1, ELAVL2, ELAVL3, ELF1, ELF3, ELF4, ELF5, ELK1, ELK3, ELK4, ELL, ELL2, ELL3, ELMO2, ELMO3, ELMOD2, ELMOD3, ELOA, ELOC, ELOF1,
ELOVL1, ELOVL2, ELOVL3, ELOVL5, ELOVL6, ELOVL7, ELP1, ELP2, ELP3, ELP4, ELP5, ELP6, EMB, EMC1, EMC10, EMC2, EMC4, EMC6, EMC7, EMC8, EMC9, EMD, EME1, EME2, EMG1,
EML3, EML4, EML6, EMP2, EMSY, EMX1, EMX2, EMX2OS, EN2, ENAH, ENC1, ENDOD1, ENDOG, ENDOV, ENGASE, ENHO, ENKD1, ENKUR, ENO1, ENO1-AS1, ENO2, ENO3, ENO4, ENOPH1, ENOX1,
ENOX2, ENPP4, ENSA, ENTPD1, ENTPD2, ENTPD3-AS1, ENTPD4, ENTPD5, ENTPD6, ENTPD7, ENTR1, ENTREP2, ENY2, EOGT, EOLA1, EOLA2, EOMES, EP300, EP400, EPAS1, EPB41, EPB41L2, EPB41L4A, EPB41L4A-AS1, EPB41L4B,
EPB41L5, EPC1, EPC2, EPCAM, EPCIP-AS1, EPDR1, EPG5, EPGN, EPHA2, EPHA3, EPHA5, EPHA6, EPHA7, EPHB2, EPHB3, EPHB4, EPHB6, EPHX1, EPHX4, EPM2A, EPM2AIP1, EPN1, EPN3, EPOP, EPOR,
EPPK1, EPRS1, EPS15, EPS8, EPS8L2, EPS8L3, ERAL1, ERAP1, ERAP2, ERBB2, ERBB3, ERBB4, ERBIN, ERC1, ERCC1, ERCC3, ERCC4, ERCC5, ERCC6, ERCC6L2, ERCC6L2-AS1, ERCC8, EREG, ERF, ERG28,
ERGIC1, ERGIC2, ERH, ERI1, ERI2, ERI3, ERICH6, ERLEC1, ERLIN1, ERLIN2, ERLN, ERMARD, ERMP1, ERN1, ERO1A, ERO1B, ERP29, ERP44, ERRFI1, ERV3-1, ESAM, ESCO1, ESCO2, ESD, ESF1,
ESPL1, ESPN, ESR1, ESR2, ESRP1, ESRP2, ESRRA, ESS2, ESX1, ESYT1, ESYT2, ETAA1, ETF1, ETFA, ETFB, ETFDH, ETFRF1, ETHE1, ETNK1, ETNPPL, ETS2, ETV1, ETV2, ETV3, ETV4,
ETV5, ETV6, EVA1A, EVA1C, EVC, EVI2A, EVI5L, EVPL, EVX1, EWSAT1, EWSR1, EXD1, EXD2, EXD3, EXO1, EXO5, EXOC1, EXOC2, EXOC3L1, EXOC3L4, EXOC4, EXOC5, EXOC6B, EXOC8, EXOG,
EXOSC1, EXOSC10, EXOSC2, EXOSC3, EXOSC4, EXOSC6, EXOSC7, EXOSC8, EXOSC9, EXPH5, EXT1, EXTL2, EXTL3, EYA1, EYA3, EYA4, EZH1, EZH2, EZR, F11R, F13B, F2RL1, F3, F5, F7,
FA2H, FAABTP, FAAH, FAAH2, FAAP100, FAAP20, FAAP24, FABP1, FABP2, FABP5, FABP5P3, FABP6, FADD, FADS1, FADS2, FAF1, FAF2, FAHD1, FAHD2A, FAIM, FAM107A, FAM110A, FAM110C, FAM111A, FAM111B,
FAM114A2, FAM117B, FAM120A, FAM120B, FAM120C, FAM131A, FAM133B, FAM135A, FAM13B, FAM149A, FAM149B1, FAM151B, FAM156A, FAM156B, FAM161A, FAM161B, FAM162A, FAM167A, FAM168A, FAM168B, FAM169A, FAM171A1, FAM171B, FAM174A, FAM174B,
FAM174C, FAM177A1, FAM181A, FAM185A, FAM199X, FAM201A, FAM204A, FAM20B, FAM20C, FAM216A, FAM217B, FAM218A, FAM219A, FAM219B, FAM220A, FAM221A, FAM222A, FAM222B, FAM227B, FAM229B, FAM234A, FAM241A, FAM24A, FAM24B, FAM24B-CUZD1,
FAM32A, FAM3A, FAM3C, FAM43A, FAM47E, FAM50A, FAM50B, FAM53A, FAM53B, FAM53C, FAM76A, FAM76B, FAM78A, FAM78B, FAM86C1P, FAM86C2P, FAM89A, FAM89B, FAM91A1, FAN1, FANCA, FANCB, FANCC, FANCD2, FANCE,
FANCF, FANCG, FANCI, FANCL, FANCM, FANK1, FAR1, FARP1, FARS2, FARSB, FAS, FAS-AS1, FASN, FASTK, FASTKD1, FASTKD2, FASTKD3, FASTKD4, FASTKD5, FAT1, FAT2, FAT4, FAU, FAXC, FBF1,
FBH1, FBL, FBLN1, FBN1, FBN2, FBXL12, FBXL13, FBXL14, FBXL15, FBXL17, FBXL18, FBXL19, FBXL19-AS1, FBXL20, FBXL3, FBXL5, FBXL6, FBXL7, FBXL8, FBXL9P, FBXO10, FBXO11, FBXO15, FBXO16, FBXO17,
FBXO21, FBXO22, FBXO24, FBXO27, FBXO28, FBXO30, FBXO31, FBXO32, FBXO33, FBXO34, FBXO36, FBXO38, FBXO4, FBXO41, FBXO42, FBXO43, FBXO45, FBXO48, FBXO5, FBXO7, FBXO8, FBXO9, FBXW11, FBXW2, FBXW4,
FBXW5, FBXW7, FBXW8, FCF1, FCHO1, FCHO2, FCHSD2, FCSK, FDFT1, FDPS, FDX1, FDXACB1, FDXR, FECH, FEM1A, FEM1B, FEM1C, FEN1, FER, FERD3L, FERMT1, FERMT2, FERRY3, FEZ1, FEZF1,
FFAR1, FFAR2, FGA, FGD6, FGF10, FGF18, FGF19, FGF2, FGF21, FGF3, FGF7, FGF8, FGF9, FGFBP1, FGFBP3, FGFR1, FGFR1OP2, FGFR2, FGFR4, FGFRL1, FGGY, FGL1, FH, FHIP1A, FHIP1B,
FHIP2A, FHIP2B, FHL2, FHOD1, FIBCD1, FIBP, FICD, FIG4, FIGN, FIGNL1, FIP1L1, FIRRM, FIS1, FITM2, FIZ1, FJX1, FKBP10, FKBP14, FKBP15, FKBP1A, FKBP1A-SDCBP2, FKBP1B, FKBP2, FKBP3, FKBP4,
FKBP5, FKBP7, FKBP9, FKBPL, FKSG29, FLAD1, FLCN, FLII, FLJ13224, FLJ21408, FLJ33534, FLJ36000, FLJ37035, FLJ37201, FLJ40194, FLJ42351, FLJ44511, FLJ46066, FLNA, FLOT2, FLRT2, FLT3LG, FLVCR1, FLVCR1-DT, FLVCR2,
FLYWCH1, FLYWCH2, FMC1, FMN1, FMN2, FMNL1, FMNL2, FMNL3, FMO9P, FN1, FNBP1L, FNBP4, FNDC11, FNDC3A, FNDC3B, FNDC8, FNIP1, FNIP2, FNTA, FNTB, FOS, FOSB, FOSL1, FOSL2, FOXA1,
FOXA2, FOXA3, FOXB1, FOXC1, FOXC2, FOXD1, FOXD2, FOXF1, FOXF2, FOXH1, FOXJ1, FOXJ3, FOXK1, FOXK2, FOXL1, FOXL2, FOXL2NB, FOXM1, FOXN2, FOXN3, FOXO1, FOXO3, FOXP2, FOXP4, FOXQ1,
FOXR2, FOXRED1, FOXRED2, FPGS, FPGT, FPGT-TNNI3K, FRA10AC1, FRAS1, FRAT1, FRAT2, FREM2, FRG1, FRG1BP, FRK, FRMD3, FRMD5, FRMD6-AS1, FRMPD1, FRRS1, FRS2, FRS3, FRY, FRYL, FSAF1, FSCN1,
FSCN2, FSD1L, FSIP1, FST, FSTL1, FSTL3, FSTL4, FSTL5, FTCDNL1, FTH1, FTL, FTLP10, FTO, FTSJ1, FTSJ3, FTX, FUBP1, FUBP3, FUCA1, FUCA2, FUNDC1, FUNDC2, FURIN, FUS, FUT1,
FUT2BP, FUT4, FUT8, FUZ, FXN, FXR1, FXR2, FXYD4, FXYD5, FYB2, FYCO1, FYN, FYRD1, FYTTD1, FZD1, FZD10, FZD2, FZD3, FZD4, FZD5, FZD6, FZD7, FZD9, FZR1, G0S2,
G2E3, G3BP1, G3BP2, G6PC3, G6PD, GAA, GAB1, GAB2, GAB3, GABARAP, GABARAPL1, GABARAPL2, GABPA, GABPB1, GABPB1-IT1, GABPB2, GABRA3, GABRB2, GABRE, GAD1, GADD45A, GADD45B, GADD45G, GADD45GIP1, GAK,
GAL3ST4, GALC, GALE, GALK2, GALM, GALNT10, GALNT11, GALNT12, GALNT18, GALNT2, GALNT4, GALNT7, GALNT9, GALT, GAMT, GAN, GANAB, GANC, GAPDH, GAPDHS, GAPVD1, GAR1, GAREM1, GARIN2, GARIN5A,
GARRE1, GARS1, GART, GAS1, GAS2L1, GAS2L3, GAS5, GAS6, GATA4, GATA5, GATA6, GATAD1, GATAD2A, GATAD2B, GATC, GATD3, GBA1, GBA1LP, GBA2, GBE1, GBF1, GBX2, GCA, GCAT, GCC1,
GCC2, GCDH, GCFC2, GCG, GCGR, GCH1, GCHFR, GCLC, GCLM, GCN1, GCNT2, GCSAM, GCSH, GDAP1, GDAP2, GDE1, GDF11, GDF15, GDF7, GDF9, GDI2, GDPD1, GDPD3, GDPGP1, GEM,
GEMIN2, GEMIN4, GEMIN5, GEMIN6, GEMIN7, GEMIN8, GEMIN8P4, GEN1, GET3, GET4, GFER, GFI1, GFM1, GFM2, GFOD1, GFOD2, GFOD3P, GFPT1, GFRAL, GFUS, GGA1, GGA2, GGA3, GGCT, GGCX,
GGH, GGNBP2, GGPS1, GHITM, GID4, GID8, GIMAP2, GIN1, GINM1, GINS1, GINS3, GINS4, GIPC1, GIPC2, GIPR, GIT1, GIT2, GJA1, GJA3, GJB3, GJB6, GJB7, GJC1, GJC2, GJD3,
GK, GK5, GLA, GLB1, GLB1L, GLB1L3, GLCCI1, GLCE, GLDC, GLE1, GLG1, GLI1, GLI3, GLI4, GLIPR1, GLIPR1L1, GLIPR1L2, GLIS1, GLIS3, GLMN, GLMP, GLO1, GLOD4, GLRX, GLRX2,
GLRX3, GLRX5, GLS, GLT8D1, GLT8D2, GLTP, GLTPD2, GLUD1, GLUD2, GLUL, GLYCTK, GLYR1, GM2A, GMCL1, GMDS, GMEB1, GMEB2, GMFB, GMNN, GMPPA, GMPPB, GMPR2, GMPS, GNA12, GNA13,
GNAI1, GNAI2, GNAI3, GNAL, GNAQ, GNB1, GNB1L, GNB2, GNB4, GNG10, GNG11, GNG12, GNG3, GNG5, GNL2, GNL3, GNL3L, GNPAT, GNPDA1, GNPDA2, GNPNAT1, GNPTG, GNRHR2, GNS, GOLGA1,
GOLGA2, GOLGA4, GOLGA5, GOLGA6L5P, GOLGA7, GOLGA8B, GOLGB1, GOLIM4, GOLM1, GOLM2, GOLPH3, GOLPH3L, GOLT1B, GON7, GOPC, GORAB, GORASP1, GORASP2, GOSR1, GOSR2, GOT1, GOT2, GPAA1, GPALPP1, GPAM,
GPAT3, GPAT4, GPATCH1, GPATCH11, GPATCH2, GPATCH4, GPATCH8, GPBP1, GPBP1L1, GPC1, GPC6, GPCPD1, GPD1L, GPD2, GPER1, GPHN, GPI, GPIHBP1, GPKOW, GPM6B, GPN1, GPN2, GPN3, GPNMB, GPR107,
GPR108, GPR135, GPR137, GPR137B, GPR137C, GPR149, GPR150, GPR153, GPR157, GPR158, GPR160, GPR161, GPR176, GPR180, GPR20, GPR3, GPR35, GPR37, GPR39, GPR63, GPR87, GPRC5A, GPRC5C, GPRIN1, GPS2,
GPSM2, GPT, GPT2, GPX1, GPX3, GPX4, GPX5, GRAMD1A, GRAMD1C, GRB10, GRB14, GRB2, GRB7, GREB1, GREB1L, GRHL2, GRHPR, GRIA2, GRID1, GRID2, GRIK4, GRIN2A, GRIPAP1, GRK2, GRK4,
GRK5, GRK6, GRM4, GRM8, GRN, GRPEL1, GRPEL2, GRSF1, GRWD1, GSAP, GSC, GSDMD, GSDME, GSE1, GSG1, GSK3A, GSK3B, GSN, GSPT1, GSR, GSS, GSTA4, GSTA7P, GSTCD, GSTK1,
GSTM4, GSTO1, GSTO2, GSTP1, GSTT1, GSTZ1, GTF2A1, GTF2A2, GTF2B, GTF2E1, GTF2E2, GTF2F1, GTF2F2, GTF2H1, GTF2H3, GTF2H5, GTF2I, GTF2IRD1, GTF3A, GTF3C1, GTF3C2, GTF3C3, GTF3C4, GTF3C6, GTPBP1,
GTPBP10, GTPBP2, GTPBP3, GTPBP4, GTPBP8, GTSE1, GTSE1-DT, GTSF1L, GUCA2A, GUCD1, GUCY1B2, GUF1, GUK1, GULP1, GUSB, GUSBP1, GUSBP11, GXYLT1, GXYLT2, GYG1, GYPC, GYS1, H1-0, H1-10, H1-10-AS1,
H1-2, H1-3, H1-4, H1-5, H2AC11, H2AC12, H2AC13, H2AC14, H2AC15, H2AC16, H2AC17, H2AC20, H2AC21, H2AC25, H2AC4, H2AC6, H2AC7, H2AC8, H2AJ, H2AP, H2AX, H2AZ1, H2AZ2, H2BC10, H2BC11,
H2BC12, H2BC13, H2BC14, H2BC15, H2BC17, H2BC21, H2BC26, H2BC3, H2BC4, H2BC5, H2BC6, H2BC7, H2BC8, H2BC9, H3-3A, H3-3B, H3-4, H3C1, H3C10, H3C11, H3C12, H3C2, H3C3, H3C4, H3C6,
H3C7, H3C8, H3P6, H4C1, H4C11, H4C12, H4C13, H4C16, H4C2, H4C3, H4C4, H4C5, H4C8, H4C9, H6PD, HABP2, HABP4, HACD1, HACD2, HACD3, HACE1, HACL1, HACL2, HADH, HADHA,
HADHB, HAGH, HAGHL, HAND1, HAND2, HAND2-AS1, HAP1, HAPLN1, HAPLN3, HAPSTR1, HARBI1, HARS1, HARS2, HAS2, HAS2-AS1, HASPIN, HAT1, HAUS1, HAUS2, HAUS4, HAUS5, HAUS8, HAX1, HBEGF, HBP1,
HBS1L, HCCAT5, HCFC1, HCFC1R1, HCFC2, HCG11, HCG18, HCG25, HCN2, HCN3, HCST, HDAC1, HDAC10, HDAC2, HDAC3, HDAC4, HDAC5, HDAC6, HDAC7, HDAC8, HDDC2, HDDC3, HDGF, HDGFL2, HDHD2,
HDHD5-AS1, HDIP1, HDLBP, HEATR1, HEATR5A, HEATR5B, HEBP1, HEBP2, HECA, HECTD1, HECTD2, HECTD3, HECTD4, HECW2, HEG1, HELB, HELLS, HELQ, HELZ, HELZ2, HEMK1, HEMK2, HENMT1, HEPACAM, HERC1,
HERC2P2, HERC3, HERC4, HERC5, HERC6, HERPUD1, HERPUD2, HES1, HES2, HES3, HES4, HES5, HES6, HES7, HEXA, HEXA-AS1, HEXB, HEXD, HEXIM1, HEXIM2, HEY1, HEY2, HEYL, HFE, HFM1,
HGS, HGSNAT, HHAT, HHEX, HHIPL2, HIBADH, HIBCH, HIC1, HID1, HIF1A, HIF1A-AS2, HIF1AN, HIGD1A, HIGD2A, HIGD2B, HIKESHI, HILPDA, HINFP, HINT1, HINT2, HINT3, HIP1, HIP1R, HIPK1, HIPK2,
HIPK3, HIRA, HIRIP3, HIVEP1, HIVEP2, HJURP, HK2, HLA-DRB6, HLA-E, HLA-H, HLCS, HLF, HLTF, HLX, HM13, HMBOX1, HMCES, HMCN1, HMG20A, HMG20B, HMGA1, HMGA2, HMGB1, HMGB2, HMGB3,
HMGCL, HMGCR, HMGCS1, HMGN1, HMGN2, HMGN3, HMGN4, HMGN5, HMGXB3, HMGXB4, HMMR, HMOX1, HMOX2, HMX2, HMX3, HNMT, HNRNPA0, HNRNPA1, HNRNPA1L2, HNRNPA1P10, HNRNPA2B1, HNRNPA3, HNRNPAB, HNRNPC, HNRNPD,
HNRNPDL, HNRNPF, HNRNPH1, HNRNPH2, HNRNPH3, HNRNPK, HNRNPL, HNRNPLL, HNRNPM, HNRNPR, HNRNPU, HNRNPUL1, HNRNPUL2, HNRNPUL2-BSCL2, HOMER1, HOMER3, HOMEZ, HOOK2, HOOK3, HOTAIR, HOTAIRM1, HOTTIP, HOXA1, HOXA10, HOXA10-HOXA9,
HOXA11, HOXA11-AS, HOXA13, HOXA2, HOXA4, HOXA5, HOXA6, HOXA7, HOXA9, HOXB2, HOXB3, HOXB4, HOXB5, HOXB6, HOXB7, HOXB8, HOXB9, HOXC10, HOXC11, HOXC12, HOXC13, HOXC4, HOXC5, HOXC6, HOXC9,
HOXD1, HOXD11, HOXD8, HP, HP1BP3, HPCAL1, HPD, HPDL, HPF1, HPGD, HPS1, HPS3, HPS4, HPS5, HPS6, HR, HRAS, HRCT1, HRH1, HRK, HROB, HS2ST1, HS3ST1, HS3ST3B1, HS6ST2,
HS6ST3, HSBP1, HSBP1L1, HSCB, HSD11B1L, HSD17B10, HSD17B11, HSD17B12, HSD17B3, HSD17B4, HSD17B7, HSD52, HSDL1, HSDL2, HSF1, HSF2, HSF2BP, HSF4, HSP90AA1, HSP90AB1, HSP90B1, HSPA12A, HSPA13, HSPA14, HSPA1L,
HSPA2, HSPA4, HSPA4L, HSPA5, HSPA6, HSPA8, HSPA9, HSPB1, HSPB3, HSPB6, HSPB8, HSPBAP1, HSPBP1, HSPD1, HSPE1, HSPE1-MOB4, HSPG2, HSPH1, HTATIP2, HTATSF1, HTR1B, HTR2B, HTR3A, HTR3B, HTR3C,
HTR5A, HTR7, HTR7P1, HTRA1, HTRA2, HUS1, HUWE1, HYAL2, HYAL3, HYAL4, HYCC1, HYCC2, HYI, HYKK, HYMAI, HYOU1, IARS1, IARS2, IBA57, IBTK, ICA1, ICA1L, ICAM1, ICAM5, ICE1,
ICE2, ICMT, ID1, ID2, ID3, ID4, IDE, IDH1, IDH2, IDH3A, IDH3B, IDH3G, IDI1, IDS, IDUA, IER2, IER3, IER3IP1, IER5, IER5L, IFFO1, IFFO2, IFI27L1, IFI30, IFI35,
IFI6, IFIH1, IFIT3, IFIT5, IFITM2, IFITM5, IFNAR1, IFNGR1, IFNGR2, IFNLR1, IFRD1, IFRD2, IFT122, IFT140, IFT172, IFT20, IFT22, IFT27, IFT38, IFT46, IFT52, IFT56, IFT57, IFT70A, IFT70B,
IFT74, IFT80, IFT81, IFT88, IFTAP, IGBP1, IGDCC3, IGF1R, IGF2BP1, IGF2BP2, IGF2BP3, IGF2R, IGFBP2, IGFBP3, IGFBP5, IGFBP6, IGFL4, IGFLR1, IGHMBP2, IGSF23, IGSF3, IGSF8, IGSF9, IGSF9B, IHH,
IK, IKBIP, IKBKB, IKBKE, IKBKG, IKZF1, IKZF3, IKZF5, IL10RA, IL10RB, IL11RA, IL12A, IL13RA1, IL15, IL15RA, IL17D, IL17F, IL17RA, IL17RB, IL17RC, IL17RD, IL17RE, IL1R1, IL1RAP, IL20,
IL20RB, IL22RA2, IL24, IL27RA, IL38, IL3RA, IL40, IL4I1, IL4R, IL6, IL6R, IL6ST, IL7, IL7R, ILDR1, ILF2, ILF3, ILK, ILKAP, ILRUN, IMMP1L, IMMP2L, IMMT, IMP3, IMP4,
IMPA1, IMPA2, IMPACT, IMPDH1, IMPDH2, INAFM1, INAVA, INCA1, INCENP, INF2, ING1, ING2, ING3, ING4, ING5, INHA, INHBA, INHBB, INHBE, INKA1, INKA2, INO80, INO80B, INO80B-WBP1, INO80C,
INO80D, INO80E, INPP1, INPP4A, INPP4B, INPP5A, INPP5F, INPP5J, INPP5K, INPPL1, INSIG1, INSIG2, INSL4, INSM1, INSYN2B, INTS1, INTS10, INTS12, INTS13, INTS15, INTS2, INTS3, INTS4, INTS5, INTS6,
INTS6L, INTS7, INTS8, INTS9, INVS, IP6K1, IPMK, IPO11, IPO13, IPO4, IPO7, IPO8, IPO9, IPPK, IQCB1, IQCE, IQCH, IQCK, IQCN, IQGAP3, IRAG1-AS1, IRAK1, IRAK1BP1, IRAK2, IRAK4,
IREB2, IRF1, IRF2, IRF2BP1, IRF2BP2, IRF2BPL, IRF3, IRF7, IRF8, IRF9, IRGQ, IRS1, IRS2, IRX3, IRX4, IRX5, ISCA1, ISCA2, ISCU, ISG15, ISG20, ISG20L2, ISL1, ISL2, ISLR2,
ISM1, ISM2, ISOC1, ISOC2, IST1, ISY1, ISY1-RAB43, ISYNA1, ITCH, ITFG1, ITFG2, ITGA1, ITGA2, ITGA3, ITGA5, ITGA6, ITGAV, ITGB1, ITGB1BP1, ITGB1BP2, ITGB2, ITGB3, ITGB3BP, ITGB4, ITGB5,
ITGB8, ITGBL1, ITIH2, ITIH4, ITM2C, ITPA, ITPK1, ITPKA, ITPKB, ITPKC, ITPR1, ITPR2, ITPR3, ITPRID2, ITPRIP, ITPRIPL2, ITSN1, ITSN2, IVNS1ABP, IWS1, IZUMO4, JADE1, JADE2, JADE3, JAG1,
JAG2, JAGN1, JAK1, JAK2, JAM3, JARID2, JDP2, JHY, JKAMP, JMJD1C, JMJD4, JMJD6, JMJD7, JMJD7-PLA2G4B, JMJD8, JMY, JOSD1, JOSD2, JPH1, JPH2, JPT1, JPT2, JPX, JRK, JRKL,
JTB, JUN, JUNB, JUND, JUP, KAAG1, KANK1, KANK2, KANK3, KANSL1L, KANSL2, KANSL3, KARS1, KAT2B, KAT5, KAT6A, KAT6B, KAT7, KATNA1, KATNAL1, KATNB1, KATNBL1, KATNIP, KAZALD1, KBTBD2,
KBTBD3, KBTBD4, KBTBD6, KBTBD7, KBTBD8, KCMF1, KCNAB2, KCNB1, KCNC3, KCNC4, KCND2, KCNE3, KCNG1, KCNG3, KCNH1, KCNH2, KCNH8, KCNJ12, KCNJ13, KCNJ16, KCNJ2, KCNJ6, KCNK1, KCNK13, KCNK15,
KCNK2, KCNK5, KCNMB4, KCNN1, KCNN4, KCNQ1DN, KCNQ1OT1, KCNQ5, KCNS3, KCNV1, KCTD10, KCTD11, KCTD12, KCTD13, KCTD15, KCTD16, KCTD18, KCTD2, KCTD20, KCTD21, KCTD3, KCTD5, KCTD7, KCTD9, KDELR1,
KDELR2, KDF1, KDM1A, KDM1B, KDM2A, KDM2B, KDM3A, KDM3B, KDM4A, KDM4B, KDM4C, KDM4D, KDM4E, KDM5A, KDM5B, KDM5C, KDM6A, KDM6B, KDM7A, KDM8, KDSR, KEAP1, KGD4, KHDC1, KHDC1L,
KHDC4, KHDRBS1, KHDRBS3, KHNYN, KHSRP, KIAA0040, KIAA0232, KIAA0319, KIAA0319L, KIAA0408, KIAA0513, KIAA0586, KIAA0753, KIAA0825, KIAA1143, KIAA1191, KIAA1328, KIAA1549, KIAA1586, KIAA1958, KICS2, KIF11, KIF13A, KIF13B, KIF14,
KIF15, KIF16B, KIF18A, KIF18B, KIF1A, KIF1B, KIF1C, KIF20A, KIF20B, KIF21A, KIF22, KIF23, KIF24, KIF26A, KIF26B, KIF27, KIF2A, KIF2C, KIF3B, KIF3C, KIF4A, KIF5B, KIF5C, KIF9, KIFAP3,
KIFBP, KIFC3, KIRREL1, KISS1R, KIT, KITLG, KLC1, KLC2, KLF10, KLF11, KLF12, KLF13, KLF15, KLF2, KLF3, KLF4, KLF5, KLF6, KLF7, KLF9, KLHDC10, KLHDC2, KLHDC3, KLHDC4, KLHDC9,
KLHL11, KLHL12, KLHL17, KLHL18, KLHL2, KLHL20, KLHL21, KLHL22, KLHL24, KLHL25, KLHL26, KLHL27, KLHL28, KLHL29, KLHL33, KLHL35, KLHL4, KLHL41, KLHL42, KLHL5, KLHL7, KLHL8, KLHL9, KLK6, KLLN,
KLRC2, KLRC3, KLRC4, KLRC4-KLRK1, KLRK1, KMO, KMT2A, KMT2C, KMT2D, KMT2E, KMT5A, KMT5B, KMT5C, KNL1, KNOP1, KNSTRN, KNTC1, KPNA1, KPNA2, KPNA3, KPNA4, KPNA5, KPNA6, KPNA7, KPNB1,
KPTN, KRAS, KRCC1, KREMEN1, KREMEN2, KRI1, KRIT1, KRR1, KRT10-AS1, KRT15, KRT16, KRT17, KRT18, KRT19, KRT2, KRT33A, KRT36, KRT7, KRT71, KRT8, KRT80, KRT84, KRTAP2-4, KRTAP21-3, KRTAP3-1,
KRTAP3-2, KRTAP4-9, KRTAP5-10, KRTCAP2, KRTCAP3, KSR2, KTI12, KTN1, KTN1-AS1, KXD1, KYAT1, KYAT3, KYNU, L2HGDH, L3HYPDH, LACTB, LACTB2, LAG3, LAGE3, LAMA3, LAMA4, LAMA5, LAMB1, LAMB2, LAMB3,
LAMC1, LAMC2, LAMP1, LAMP2, LAMP3, LAMTOR1, LAMTOR2, LAMTOR3, LAMTOR5, LANCL1, LANCL2, LAP3, LAPTM4A, LAPTM4B, LARGE2, LARP1, LARP1B, LARP4, LARP6, LARP7, LARS1, LARS2, LAS1L, LASP1, LAT2,
LATS1, LATS2, LBR, LBX2, LCA5, LCA5L, LCLAT1, LCMT1, LCMT2, LCN2, LCN8, LCNL1, LCOR, LCORL, LCTL, LDAH, LDB1, LDB3, LDHA, LDHAL6A, LDHB, LDHD, LDLR, LDLRAD1, LDLRAD3,
LDLRAD4, LEF1, LEKR1, LEMD2, LEMD3, LENG1, LENG8, LENG9, LEO1, LEPROTL1, LETM1, LETM2, LETMD1, LEUTX, LGALS1, LGALS3, LGALS3BP, LGALS8, LGALS8-AS1, LGI3, LGMN, LGR4, LGR5, LHFPL1, LHFPL2,
LHFPL4, LHFPL6, LHPP, LHX1, LHX2, LHX4, LIAS, LIAT1, LIF, LIFR, LIG1, LIG3, LIG4, LIMA1, LIMCH1, LIMD1, LIMD2, LIMK1, LIMK2, LIMS1, LIN28B, LIN37, LIN52, LIN54, LIN7A,
LIN9, LINC00111, LINC00112, LINC00114, LINC00160, LINC00161, LINC00163, LINC00173, LINC00189, LINC00235, LINC00239, LINC00242, LINC00261, LINC00265, LINC00273, LINC00303, LINC00313, LINC00324, LINC00339, LINC00426, LINC00466, LINC00467, LINC00471, LINC00472, LINC00473,
LINC00474, LINC00479, LINC00482, LINC00518, LINC00526, LINC00574, LINC00612, LINC00652, LINC00862, LINC01011, LINC01465, LINC01547, LINC01549, LINC01551, LINC01555, LINC01588, LINC01600, LINC01621, LINC01816, LINC01963, LINC02145, LINC02693, LINC02716, LINC02817, LINC02870,
LINC02875, LINC03033, LINC03040, LINC03042, LINGO1, LINGO2, LINGO3, LINS1, LIPA, LIPC, LIPH, LIPI, LIPT1, LIPT2, LIX1, LIX1L, LKAAEAR1, LLGL1, LLGL2, LLPH, LMAN1, LMAN2, LMAN2L, LMBR1, LMBR1L,
LMBRD2, LMCD1, LMF1, LMLN, LMNA, LMNB1, LMNB2, LMO1, LMO4, LMOD1, LMOD3, LMTK2, LMX1B, LNP1, LNPEP, LNX2, LOC100126784, LOC100128164, LOC100128361, LOC100128398, LOC100129361, LOC100129518, LOC100129917, LOC100130264, LOC100130417,
LOC100130451, LOC100130691, LOC100130872, LOC100130880, LOC100130950, LOC100130987, LOC100130992, LOC100131496, LOC100131564, LOC100131655, LOC100132111, LOC100132215, LOC100132352, LOC100132356, LOC100133315, LOC100134368, LOC100134868, LOC100240735, LOC100268168, LOC100270746, LOC100270804, LOC100272217, LOC100286922, LOC100287010, LOC100287015,
LOC100287036, LOC100287042, LOC100287944, LOC100288069, LOC100288181, LOC100288748, LOC100288842, LOC100288846, LOC100288911, LOC100289230, LOC100289361, LOC100289495, LOC100289511, LOC100289561, LOC100294362, LOC100379224, LOC100499194, LOC100499484, LOC100499489, LOC100505549, LOC100505622, LOC100505666, LOC100505782, LOC100505795, LOC100506023,
LOC100506083, LOC100506178, LOC100506207, LOC100506368, LOC100506469, LOC100506713, LOC100506746, LOC100506801, LOC100506804, LOC100506844, LOC100507053, LOC100507194, LOC100507217, LOC100507250, LOC100507373, LOC100507462, LOC100507501, LOC100507557, LOC100507564, LOC100507634, LOC100507651, LOC100630918, LOC100630923, LOC113230, LOC143666,
LOC145783, LOC145837, LOC148413, LOC148696, LOC148709, LOC150776, LOC151174, LOC152225, LOC153684, LOC155060, LOC220729, LOC256880, LOC257396, LOC283299, LOC283332, LOC283731, LOC284009, LOC284023, LOC284080, LOC284344, LOC284632, LOC284648, LOC284837, LOC284865, LOC285074,
LOC286059, LOC286190, LOC286359, LOC339593, LOC344967, LOC374443, LOC375196, LOC388942, LOC389247, LOC399715, LOC399815, LOC400548, LOC401463, LOC439994, LOC440028, LOC440117, LOC440600, LOC440700, LOC441242, LOC442132, LOC643339, LOC643387, LOC643441, LOC643542, LOC643770,
LOC644656, LOC644961, LOC645434, LOC645513, LOC645752, LOC646626, LOC646762, LOC646903, LOC647323, LOC648691, LOC648987, LOC652276, LOC728613, LOC728730, LOC728743, LOC728752, LOC729506, LOC729609, LOC729970, LOC730101, LOC730102, LOC730668, LOC81691, LOC90246, LOC90784,
LOC91450, LOC93622, LOH12CR2, LONP1, LONP2, LONRF1, LONRF3, LOX, LOXL2, LOXL3, LOXL4, LPAR1, LPAR2, LPAR3, LPCAT1, LPCAT3, LPCAT4, LPGAT1, LPIN1, LPIN2, LPIN3, LPP, LPP-AS2, LPXN, LRATD2,
LRBA, LRCH1, LRCH3, LRCH4, LRFN1, LRFN2, LRFN4, LRFN5, LRGUK, LRIF1, LRIG2, LRIG3, LRIT3, LRP1, LRP10, LRP11, LRP12, LRP1B, LRP2, LRP4, LRP5, LRP6, LRP8, LRPPRC, LRR1,
LRRC1, LRRC10B, LRRC14, LRRC20, LRRC23, LRRC24, LRRC26, LRRC28, LRRC37A3, LRRC40, LRRC41, LRRC45, LRRC46, LRRC47, LRRC49, LRRC4C, LRRC52, LRRC56, LRRC57, LRRC58, LRRC59, LRRC61, LRRC73, LRRC8A, LRRC8B,
LRRC8C, LRRC8C-DT, LRRC8D, LRRC8E, LRRCC1, LRRFIP1, LRRFIP2, LRRIQ1, LRRIQ3, LRRK1, LRRK2, LRRN2, LRRN4, LRRTM1, LRRTM3, LRSAM1, LRTOMT, LRWD1, LSG1, LSM1, LSM10, LSM11, LSM12, LSM14A, LSM14B,
LSM3, LSM4, LSM5, LSM6, LSMEM1, LSR, LTA4H, LTAP1, LTBP1, LTBP3, LTBR, LTK, LTN1, LTO1, LTV1, LUC7L, LUC7L2, LUC7L3, LURAP1L, LXN, LY6K, LY6S-AS1, LY75, LY75-CD302, LYAR,
LYN, LYNX1, LYPD1, LYPD3, LYPLA2, LYPLAL1, LYRM1, LYRM2, LYRM4, LYRM7, LYSET, LYSMD1, LYSMD3, LYSMD4, LYST, LYZ, LZIC, LZTR1, LZTS2, M6PR, MAB21L3, MAB21L4, MACC1, MACF1, MACIR,
MACO1, MACROD1, MACROH2A1, MACROH2A2, MAD1L1, MAD2L1, MAD2L1BP, MAD2L2, MADCAM1, MADD, MAEA, MAF, MAF1, MAFA, MAFB, MAFF, MAFG, MAFG-AS1, MAGED1, MAGED2, MAGEF1, MAGEH1, MAGEL2, MAGI1, MAGI2,
MAGI2-AS3, MAGI3, MAGIX, MAGOH, MAGOHB, MAGT1, MAIP1, MAK, MAK16, MAL2, MALAT1, MALL, MALSU1, MALT1, MAMDC2, MAMDC4, MAML1, MAML3, MAMLD1, MAMSTR, MAN1A1, MAN1A2, MAN1B1, MAN2A1, MAN2A2,
MAN2C1, MANBA, MANBAL, MANEA, MANEAL, MANF, MANSC1, MANSC4, MAOA, MAOB, MAP10, MAP1B, MAP1LC3A, MAP1LC3B, MAP1S, MAP2, MAP2K1, MAP2K2, MAP2K3, MAP2K5, MAP2K6, MAP2K7, MAP3K1, MAP3K10, MAP3K11,
MAP3K12, MAP3K13, MAP3K14, MAP3K15, MAP3K21, MAP3K3, MAP3K4, MAP3K5, MAP3K6, MAP3K7, MAP3K8, MAP3K9, MAP4, MAP4K1, MAP4K2, MAP4K3, MAP4K4, MAP4K5, MAP6D1, MAP7, MAP7D1, MAPDA, MAPK1, MAPK11, MAPK12,
MAPK13, MAPK14, MAPK1IP1L, MAPK6, MAPK7, MAPK8IP3, MAPKAPK3, MAPKAPK5, MAPKAPK5-AS1, MAPKBP1, MAPRE1, MAPRE2, MAPT, MARCHF10, MARCHF3, MARCHF5, MARCHF6, MARCHF7, MARCHF8, MARCHF9, MARCKS, MARCKSL1, MARF1, MARK1, MARK2,
MARK3, MARS1, MARS2, MARVELD1, MARVELD2, MASP2, MAST2, MASTL, MAT1A, MAT2A, MAT2B, MATCAP2, MATN1, MATN3, MAU2, MAX, MAZ, MB, MB21D2, MBD1, MBD2, MBD3, MBD4, MBD5, MBD6
